# regulation of steroid hormone biosynthetic process (GO:0090030)

Organism: Mus musculus
Source: miEAA, GO Annotations indirect mature

microRNAs (1):
mmu-miR-503-5p
